Disease: Odontogenic myxoma
Species: Homo sapiens
Database: DisGeNET, all sources
UMLS: C0334569
Class: Neoplastic Process

Score below 0.1, mostly text-mined (8):
GNAS BCL2 BMP4 BTF3P11 FGF8 MMP2 TNFRSF11B TNFRSF11A
